# abolished phosphorylation of RNA polymerase II C-terminal domain serine 5 residues during vegetative growth

Organism: Schizosaccharomyces pombe
Source: PomBase single-locus phenotype annotations

A cellular process phenotype observed in the vegetative growth phase of the life cycle in which the phosphorylation of the serine residue at position 5 within one or more copies of the heptapeptide repeat (YSPTSPS) of the C-terminal domain of RNA polymerase II does not occur.

Genes whose perturbation gives this phenotype (1):
- fcp1 (RNA polymerase II CTD phosphatase Fcp1): fcp1-M244E (amino_acid_mutation, Not assayed or wild type, Western blot assay) PMID:19026779

Identifier: FYPO:0008061
Parent terms: is a abnormal RNA polymerase II C-terminal domain phosphorylation
